microRNA set: VPS13C
Species: Homo sapiens
Database: miEAA, NPInter mature

microRNAs (33):
hsa-miR-29b-1-5p, hsa-miR-411-3p, hsa-miR-586, hsa-miR-181d-5p, hsa-miR-211-5p, hsa-miR-34b-3p, hsa-miR-204-5p, hsa-miR-3121-3p, hsa-miR-548f-3p, hsa-miR-3148, hsa-miR-181b-5p, hsa-miR-7-2-3p, hsa-miR-7-1-3p, hsa-miR-4287, hsa-miR-335-3p, hsa-miR-548g-3p, hsa-miR-326, hsa-miR-433-3p, hsa-miR-4275, hsa-miR-944, hsa-miR-302a-3p, hsa-miR-1275, hsa-miR-664a-3p, hsa-miR-378a-5p, hsa-miR-570-3p,
hsa-miR-625-3p, hsa-miR-299-3p, hsa-miR-548a-3p, hsa-miR-629-3p, hsa-miR-511-5p, hsa-miR-186-3p, hsa-miR-379-3p, hsa-miR-4278
